Abnormal Vomeronasal Organ Morphology MP:0002243
Mus musculus, Enrichr library MGI Mammalian Phenotype Level 4 2024

Set type: genes associated with a phenotype
Resource: http://www.informatics.jax.org/

Genes (11):
Disp1 Etv5 Fezf2 Ift27 MORC2 Otx2 Psph Sh3pxd2a Tmem107 Trp73 Trpc2
